Organism: Aspergillus nidulans FGSC A4
Source: Gene Ontology annotations
Aspect: biological process
Evidence codes: IBA biological aspect of ancestor; IEA electronic annotation

Genes annotated directly (2):
- ANIA_06651 (putative mRNA-nucleus export ATPase (Elf1)): involved in, IEA
- ANIA_07554 (oxidative DNA demethylase): involved in, IBA; IEA

Further genes annotated to more specific terms (1):
- ANIA_04015 (Eukaryotic translation initiation factor eIF-5A)

GO term: regulation of translational termination
Any process that modulates the frequency, rate or extent of translational termination.
Identifier: GO:0006449
Parent terms: is a regulation of translation; is a regulation of protein-containing complex disassembly
Regulates: regulates translational termination
Child terms with annotated genes: positive regulation of translational termination (1)
